Organism: Homo sapiens
Source: Enrichr library Rare Diseases AutoRIF Gene Lists
Set type: genes associated with a disease
Resource: https://amp.pharm.mssm.edu/geneshot/

Genes (92):
- NOTO (notochord homeobox)
- ST7 (suppression of tumorigenicity 7)
- NAPB (NSF attachment protein beta)
- CCL3 (C-C motif chemokine ligand 3)
- COL3A1 (collagen type III alpha 1 chain)
- CD83 (CD83 molecule)
- CD40 (CD40 molecule)
- ERAS (ES cell expressed Ras)
- KARS1 (lysyl-tRNA synthetase 1)
- TANK (TRAF family member associated NFKB activator)
- CCL4 (C-C motif chemokine ligand 4)
- NTM (neurotrimin)
- CD34 (CD34 molecule)
- C2 (complement C2)
- TTPA (alpha tocopherol transfer protein)
- MARCO (macrophage receptor with collagenous structure)
- ICAM1 (intercellular adhesion molecule 1)
- STS (steroid sulfatase)
- KRT10 (keratin 10)
- MPO (myeloperoxidase)
- TGFB1 (transforming growth factor beta 1)
- GLA (galactosidase alpha)
- SRC (SRC proto-oncogene, non-receptor tyrosine kinase)
- OSCAR (osteoclast associated Ig-like receptor)
- POLE (DNA polymerase epsilon, catalytic subunit)
- CD1A (CD1a molecule)
- CD4 (CD4 molecule)
- CRP (C-reactive protein)
- SRI (sorcin)
- SRF (serum response factor)
- CCL5 (C-C motif chemokine ligand 5)
- CPE (carboxypeptidase E)
- GAN (gigaxonin)
- CAD (carbamoyl-phosphate synthetase 2, aspartate transcarbamylase, and dihydroorotase)
- C7 (complement C7)
- CLC (Charcot-Leyden crystal galectin)
- CD68 (CD68 molecule)
- S100A9 (S100 calcium binding protein A9)
- PI15 (peptidase inhibitor 15)
- ACE (angiotensin I converting enzyme)
- MAL (mal, T cell differentiation protein (MAL blood group))
- UST (uronyl 2-sulfotransferase)
- LAMP1 (lysosome associated membrane protein 1)
- S100A8 (S100 calcium binding protein A8)
- INS (insulin)
- MAPDA (N6-Methyl-AMP deaminase)
- CHAT (choline O-acetyltransferase)
- CXCL8 (C-X-C motif chemokine ligand 8)
- IL10 (interleukin 10)
- POMC (proopiomelanocortin)
- AFP (alpha fetoprotein)
- POR (cytochrome p450 oxidoreductase)
- CD86 (CD86 molecule)
- LAT (linker for activation of T cells)
- IL6 (interleukin 6)
- MOS (MOS proto-oncogene, serine/threonine kinase)
- DAP (death associated protein)
- PDCD1 (programmed cell death 1)
- HIF1A (hypoxia inducible factor 1 subunit alpha)
- KIT (KIT proto-oncogene, receptor tyrosine kinase)
- STAR (steroidogenic acute regulatory protein)
- CD14 (CD14 molecule)
- BAD (BCL2 associated agonist of cell death)
- VEGFA (vascular endothelial growth factor A)
- MIP (major intrinsic protein of lens fiber)
- NAPA (NSF attachment protein alpha)
- RECK (reversion inducing cysteine rich protein with kazal motifs)
- COL1A1 (collagen type I alpha 1 chain)
- MPG (N-methylpurine DNA glycosylase)
- AGL (amylo-alpha-1,6-glucosidase and 4-alpha-glucanotransferase)
- NODAL (nodal growth differentiation factor)
- TBX21 (T-box transcription factor 21)
- BOLL (boule RNA binding protein)
- ITCH (itchy E3 ubiquitin protein ligase)
- FYN (FYN proto-oncogene, Src family tyrosine kinase)
- INHA (inhibin subunit alpha)
- GAL (galanin and GMAP prepropeptide)
- EEA1 (early endosome antigen 1)
- ABO (ABO, alpha 1-3-N-acetylgalactosaminyltransferase and alpha 1-3-galactosyltransferase)
- BCR (BCR activator of RhoGEF and GTPase)
- CHIA (chitinase acidic)
- FAS (Fas cell surface death receptor)
- PALM (paralemmin)
- CXCL13 (C-X-C motif chemokine ligand 13)
- KY (kyphoscoliosis peptidase)
- ALK (ALK receptor tyrosine kinase)
- CCR7 (C-C motif chemokine receptor 7)
- CXCL12 (C-X-C motif chemokine ligand 12)
- FAU (FAU ubiquitin like and ribosomal protein S30 fusion)
- F12 (coagulation factor XII)
- MARS1 (methionyl-tRNA synthetase 1)
- DENND2B (DENN domain containing 2B)

Gene set: Cat scratch disease
